Therapeutic Target Database, clinical trial target

Drugs by highest clinical status
Phase 1/2: MTL-CEPBA

Function: Transcription factor that coordinates proliferation arrest and the differentiation of myeloid progenitors, adipocytes, hepatocytes, and cells of the lung and the placenta. Binds directly to the consensus DNA sequence 5'-T[TG]NNGNAA[TG]-3' acting as an activator on distinct target genes. During early embryogenesis, plays essential and redundant functions with CEBPB. Essential for the transition from common myeloid progenitors (CMP) to granulocyte/monocyte progenitors (GMP). Critical for the proper development of the liver and the lung (By similarity). Necessary for terminal adipocyte differentiation, is required for postnatal maintenance of systemic energy homeostasis and lipid storage (By similarity). To regulate these different processes at the proper moment and tissue, interplays with other transcription factors and modulators. Downregulates the expression of genes that maintain cells in an undifferentiated and proliferative state through E2F1 repression, which is critical for its ability to induce adipocyte and granulocyte terminal differentiation. Reciprocally E2F1 blocks adipocyte differentiation by binding to specific promoters and repressing CEBPA binding to its target gene promoters. Proliferation arrest also depends on a functional binding to SWI/SNF complex. In liver, regulates gluconeogenesis and lipogenesis through different mechanisms. To regulate gluconeogenesis, functionally cooperates with FOXO1 binding to IRE-controlled promoters and regulating the expression of target genes such as PCK1 or G6PC1. To modulate lipogenesis, interacts and transcriptionally synergizes with SREBF1 in promoter activation of specific lipogenic target genes such as ACAS2. In adipose tissue, seems to act as FOXO1 coactivator accessing to ADIPOQ promoter through FOXO1 binding sites (By similarity).
Class: mRNA target
Synonyms: C/EBP alpha
Gene: CEBPA
Target: CEBPA messenger RNA (CEBPA mRNA)
